# nucleoside diphosphate kinase activity

Organism: Canis lupus familiaris
Source: Gene Ontology annotations
Aspect: molecular function
Evidence codes: IBA biological aspect of ancestor; IEA electronic annotation; ISS sequence or structural similarity

Catalysis of the reaction: ATP + nucleoside diphosphate = ADP + nucleoside triphosphate.

Genes annotated directly (4):
- A0A8I3NNM6: enables, IBA
- AK7 (adenylate kinase 7): enables, IBA; IEA
- NME1 (non-metastatic cells 1, protein (NM23A) expressed in): enables, IEA; ISS; ISS (has input UDP(3-); has output UTP(4-)); ISS (has input dTDP(3-); has output dTTP(4-)); 1 more
- NME2 (non-metastatic cells 2, protein (NM23B) expressed in): enables, IEA; IBA; ISS; ISS (has input dTDP(3-); has output dTTP(4-))

Genes annotated directly: enables, IEA; IBA (11):
LOC102155863 LOC102156116 NME6 AK4 AK5 LOC102151128 CMPK2 NME4 A0A8I3PX73 LOC483943 A0A8I3NY31

Genes annotated directly: enables, IEA (8):
NME5, NME7, DTYMK, CMPK1, NME9, LOC111091468, AK8, AK1

Identifier: GO:0004550
Synonyms: nucleoside-diphosphate kinase activity
Parent terms: is a phosphotransferase activity, phosphate group as acceptor; is a nucleobase-containing compound kinase activity
